GO term: ATP-dependent chromatin remodeler activity
Species: Caenorhabditis elegans
Database: Gene Ontology annotations
Description: An activity, driven by ATP hydrolysis, that modulates the contacts between histones and DNA, resulting in a change in chromosome architecture within the nucleosomal array, leading to chromatin remodeling.
Identifier: GO:0140658
Synonyms: ATP hydrolysis-dependent chromatin remodeler activity; ATP-dependent chromatin remodeller activity; ATPase-dependent chromatin remodeler activity
Parent terms: is a ATP-dependent activity, acting on DNA
Child terms with annotated genes: histone octamer slider activity (6)
Aspect: molecular function
Evidence codes: IBA biological aspect of ancestor; ISS sequence or structural similarity; NAS non-traceable author statement

Genes annotated directly (1):
- chd-3 (Chromodomain-helicase-DNA-binding protein 3 homolog): enables, ISS; IBA

Genes annotated directly: enables, IBA (6):
chd-1 chd-7 F53H4.6 xnp-1 rad-54.L2 let-418

Complexes and other annotated entities (2):
- BAF chromatin remodeling complex: enables, NAS PMID:23457234
- PBAF chromatin remodeling complex: enables, NAS PMID:24421384

Further genes annotated to more specific terms (6):
- isw-1 (Chromatin-remodeling complex ATPase chain isw-1)
- swsn-4 (SWI/SNF chromatin remodeling complex core catalytic subunit swsn-4)
- btf-1 (BTAF (TBP-associated factor) homolog)
- csb-1 (DNA repair and recombination protein RAD54-like)
- smrd-1 (SWI/SNF-related matrix-associated actin-dependent regulator of chromatin subfamily A containing DEAD/H box 1 homolog)
- pqn-15 (Prion-like-(Q/N-rich)-domain-bearing protein)
